Pathway: G-CSF
Species: Rattus norvegicus
Database: Institute of Bioinformatics, Enrichment Map gene sets
Note: members projected from human orthologs

Genes (35):
Cbl Il3ra Csf3r Mapk14 Mapk1 Hck Lck Rps6ka1 Prkci Syp Cdkn1b Jak2 Shc1 Ptpn11 Fth1 Inpp5d Pla2g1b Akt1 Lyn Rel Syk Gab2 Sod1 Stat5b Stat3
Stat1 Mapk3 Grb2 Pom121 Cish Cdk2 Jak1 Socs3 Stat5a Csnk1e
